# regulation of T cell activation

Organism: Macaca mulatta
Source: Gene Ontology annotations
Aspect: biological process
Evidence codes: IBA biological aspect of ancestor; IEA electronic annotation

Any process that modulates the frequency, rate or extent of T cell activation.

Genes annotated directly (2):
- LAT (linker for activation of T cells): involved in, IBA
- SIT1 (signaling threshold regulating transmembrane adaptor 1): involved in, IBA; IEA

Genes annotated directly: involved in, IEA (8):
BTNL8, CCL5, CD4, CRTAM, HHLA2, LOC114669853, PAG1, SPN

Further genes annotated to more specific terms (224):
CD47, IL12A, HFE, LOC693438, BCL6, IL23A, TNFSF9, IL12B, ZBTB7B, TIPE2, PTPN11, RAC2, CD28, FBXO38, BMP4, CBL, CLPTM1, LOC114675520, IL6, PDCD1LG2, VNN1, B7, PTPN22, TMIGD2, KCNK18,
IL18, STAT5A, IGF1, B2M, Mamu-DPA1, LOXL3, KLHL25, THY1, CARD11, CEBPB, DLG5, MALT1, PRKAR1A, F7DKI0, FYN, PTPRC, SOX4, ABL1, BTLA, NCKAP1L, DOCK8, TWSG1, ICOSLG, TNFRSF21, MAMU-DOA,
VTCN1, PRKAA1, CD160, IL4I1, GLMN, MDK, NCK2, CD276, RAG1, PLA2G2F, MAPK8IP1, MAMU-DRA, IL36B, IL1B, PLA2G2D, FOXN1, PLA2G2A, ZBTB16, GPNMB, TNFSF14, IFNL1, CCR2, CD69, CBFB, JAK2,
NCK1, RHOA, LAPTM5, IL2, ZC3H8, XBP1, SART1, A0A5F8AH81, SOCS5, RC3H2, DUSP10, TNFRSF1B, TYK2, IGFBP2, ARG1, FANCA, LILRB1, CD3E, HSPD1, MAMU-E, LOC716034, CD81, PRDM1, FADD, NKAP,
PRKCQ, LCK, ZAP70, AIF1, VAV1, TNFRSF13C, SRC, ICOS, LOC715912, A0A1D5QGH4, COMMD3, CD300A, GATA3, ANXA1, PRELID1, IL1A, FGR, AGER, ZMIZ1, PTPN6, LOC100427967, ZBTB1, FCHO1, RARA, IL2RA,
RHOH, KAT5, PIK3R6, OPA1, IFNB1, NLRP3, LAX1, FGL1, CTSG, CD6, MAMU-DRB1, TMEM131L, MAMU-DMA, IL21, AP3B1, PCK1, PRNP, CTLA4, DAPL1, CD209, EP300, TNFRSF14, ZC3H12A, RIPK3, Q9BDM6,
SMAD7, TGFBR2, ASCL2, TRAF6, MAMU-DPA, CCDC88B, FOXO3, TGFB1, SHH, NXPE3, A0A5F8AGB5, CD274, IHH, FOXP3, RUNX3, ILDR2, FOXJ1, GLI3, LGALS3, RASGRP1, PLA2G5, LOC106993942, SOCS1, DPP4, TBX21,
VSIR, TOX, CD40LG, TIGIT, PRKCZ, LAG3, RC3H1, VSIG4, TNFSF4, CYRIB, IL4, YWHAG, IRF1, TARM1, SOX13, IGF2, IL12RB1, UFL1, ZP3, CSK, ARG2, A0A5F8AMA2, IL27, ZP4, TNFSF11,
IL15, SDC4, CD1D, PYCARD, LOC114670534, BRD2, drb1, LEP, VCAM1, RASAL3, CD46, A0A5F8ASX1, SIRPA, CBLB, TAPBPL, IL6ST, AMBRA1, CD80, PDCD1, HAVCR2, CCR7, YES1, CD5, TFRC

Identifier: GO:0050863
Synonyms: regulation of T lymphocyte activation; regulation of T-cell activation; regulation of T-lymphocyte activation
Parent terms: is a regulation of lymphocyte activation
Regulates: regulates T cell activation
Child terms with annotated genes: regulation of T cell proliferation (106); regulation of T cell differentiation (85); regulation of alpha-beta T cell activation (67); regulation of gamma-delta T cell activation (3); negative regulation of T cell activation (82); positive regulation of T cell activation (154); regulation of T cell costimulation (2); regulation of memory T cell activation (1); regulation of T cell activation via T cell receptor contact with antigen bound to MHC molecule on antigen presenting cell (4)
